regulation of dopamine receptor signaling pathway (GO:0060159)
Drosophila melanogaster, FlyEnrichr library GO Biological Process GeneRIF Predicted zscore

Set type: genes predicted for the term from their co-expression with genes already linked to it

Genes (111):
Nrx-IV, drl, pre-mod(mdg4)-AD, wit, sick, Actbeta, toy, ths, Sema2b, side, Ace, Cirl, fwe, Lrrk, Plc21C, Nep3, dnc, CaMKII, brp, Nf1, Ten-a, Octalpha2R, Nrx-1, eIF4EHP, Pka-C1,
esn, Sema1a, Syn, Rbp, wdb, pHCl-1, sns, dlg1, mahe, pum, Galphao, CASK, cpo, unc-104, PlexB, elB, Lar, dally, Gfrl, TBPH, miple1, lap, heph, elav, RhoGAPp190,
ey, pan, EcR, 5-HT2B, Sdc, nSyb, 2mit, tow, Dop1R2, Eph, mei-P26, wnd, ewg, AGO1, fred, Eip75B, Nlg2, CadN, Rab3, Hr3, Dad, ab, mGluR, bchs, Tob,
Appl, Toll-7, Atg1, noc, rg, Shal, unc-13, Alk, RabX4, Nrg, Ephrin, jing, Nlg3, inaE, Psi, rk, Sxl, cmpy, jeb, emc, rut, 5-HT1A, aPKC, bun, futsch,
Mef2, shi, Schip1, Syt1, Syt4, chn, Pur-alpha, Hs3st-A, Cow, Zyx, Rbfox1
